GTPase activity (GO:0003924)
Caenorhabditis elegans, WormEnrichr library GO Molecular Function AutoRIF Predicted zscore

Set type: genes predicted for the term from their co-expression with genes already linked to it

Genes (200):
let-526, unc-103, mig-38, aex-3, unc-104, rbf-1, plc-1, F33G12.6, F32B5.7, pde-1, tbc-16, Y54G2A.26, fmil-1, clh-2, C29H12.6, unc-44, M03C11.1, ceh-24, Y39G10AR.11, F54G2.1, T28D6.5, ida-1, Y43F8C.3, gar-2, zfh-2,
eat-4, seb-3, B0198.3, W05H12.1, dop-5, cest-19, nhr-1, F10E7.9, gpcp-1, rig-1, rimb-1, madd-2, toca-1, ckr-2, abts-3, qui-1, unc-77, lad-2, madd-4, amt-3, tbc-8, frm-8, syd-1, glc-3, max-1,
marc-5, syg-1, cla-1, wdfy-3, gogo-1, ubc-17, F25F8.1, Y64G10A.7, cdka-1, egl-2, daf-5, egl-10, unc-2, cfi-1, hlh-30, unc-10, unc-18, nlr-1, H10E21.5, ptl-1, dgk-1, rig-3, unc-73, mfsd-6, nca-2,
K09F5.6, dip-2, Y97E10AR.1, trk-1, unc-1, cmk-1, F26F12.3, cls-3, pde-3, egl-19, unc-14, dgk-3, K05F1.6, rgs-1, unc-70, che-3, pitp-1, rgs-6, W03G11.4, jac-1, ZK287.1, unc-79, frm-3, miz-1, sipa-1,
unc-80, cab-1, nrx-1, pac-1, unc-36, sup-37, nep-21, tyra-3, ddr-2, ccb-1, grk-1, ZK265.7, nrsn-1, mig-39, egl-30, gpb-1, tpa-1, F54E4.3, tag-180, slo-1, C03H5.6, zoo-1, lin-59, ncx-4, bug-1,
tol-1, olrn-1, tba-5, sad-1, unc-26, twk-2, daf-3, mpz-1, sma-9, rpm-1, unc-7, lin-14, kvs-3, dep-1, fmi-1, spc-1, kcnl-1, trp-2, ptp-1, unc-9, Y73F8A.5, unc-33, gpa-7, nhl-3, T28D6.4,
magi-1, hif-1, zfp-1, prhg-1, zag-1, clip-1, lgc-39, inx-1, rpy-1, jip-1, unc-13, sol-1, acy-1, ctbp-1, rhgf-1, unc-41, che-12, syg-2, sul-2, mgl-3, jph-1, daf-19, R04E5.8, DH11.5, ldb-1,
lev-10, arcp-1, pll-1, M02E1.1, plx-2, dyn-1, ptp-3, F28E10.1, unc-53, jnk-1, dmsr-8, F54C8.6, egl-8, dgk-5, acy-2, mapk-15, cpna-5, unc-16, gbb-1, exc-7, ilcr-1, cha-1, hda-4, klc-2, bam-2
